LY-2183240
Homo sapiens, Probes & Drugs

Targets (6):
- ABHD6 (abhydrolase domain containing 6, acylglycerol lipase): biochemical pActivity 10.05
- ALDH1A1 (aldehyde dehydrogenase 1 family member A1): biochemical pActivity 6.0
- FAAH (fatty acid amide hydrolase): biochemical pActivity 7.68
- MGLL (monoglyceride lipase): biochemical pActivity 7.26
- NCEH1 (neutral cholesterol ester hydrolase 1): biochemical pActivity 8.09
- TRPA1 (transient receptor potential cation channel subfamily A member 1): cellular pActivity 4.44
